Organism: Macaca mulatta
Source: Gene Ontology annotations
Aspect: biological process
Evidence codes: IEA electronic annotation

Genes annotated directly: involved in, IEA (4):
- BMP5 (bone morphogenetic protein 5)
- DKK3 (dickkopf WNT signaling pathway inhibitor 3)
- REST (RE1 silencing transcription factor)
- BMP2 (bone morphogenetic protein 2)

GO term: negative regulation of cortisol biosynthetic process
Any process that stops, prevents, or reduces the frequency, rate or extent of cortisol biosynthetic process.
Identifier: GO:2000065
Synonyms: negative regulation of cortisol biosynthesis; negative regulation of cortisol formation; negative regulation of cortisol synthesis
Parent terms: is a negative regulation of glucocorticoid biosynthetic process; is a negative regulation of alcohol biosynthetic process; is a regulation of cortisol biosynthetic process
Regulates: negatively regulates cortisol biosynthetic process
